glucose-6-phosphate transmembrane transporter activity
Arabidopsis thaliana, Gene Ontology annotations

Enables the transfer of glucose-6-phosphate from one side of a membrane to the other. Glucose-6-phosphate is a monophosphorylated derivative of glucose with the phosphate group attached to C-6.

Identifier: GO:0015152
Parent terms: is a hexose phosphate transmembrane transporter activity
Child terms with annotated genes: glucose 6-phosphate:phosphate antiporter activity (3)
Aspect: molecular function
Evidence codes: IDA direct assay

Genes annotated directly (2):
- GPT1 (glucose 6-phosphate/phosphate translocator 1): enables, IDA PMID:15722468
- GPT2 (glucose-6-phosphate/phosphate translocator 2): enables, IDA PMID:15722468

Further genes annotated to more specific terms (3):
G3Pp5, G3Pp3, G3Pp4
